GATAD1 (GATA zinc finger domain containing 1)
Homo sapiens, TransmiR v3, ChIP-seq

Level 1: binding at a predicted promoter (113):
hsa-mir-3609, hsa-mir-4793, hsa-mir-10394, hsa-mir-335, hsa-mir-4660, hsa-mir-6764, hsa-mir-10398, hsa-mir-2861, hsa-mir-4503, hsa-mir-5087, hsa-mir-1271, hsa-mir-628, hsa-mir-12119, hsa-mir-3134, hsa-mir-5703, hsa-mir-24-1, hsa-mir-1243, hsa-mir-6810, hsa-mir-3913-2, hsa-mir-3184, hsa-mir-6081, hsa-mir-5787, hsa-mir-23b, hsa-mir-6753, hsa-mir-760,
hsa-mir-4757, hsa-mir-10395, hsa-mir-4746, hsa-mir-486-1, hsa-mir-128-1, hsa-mir-4784, hsa-mir-29c, hsa-mir-8076, hsa-mir-563, hsa-mir-1234, hsa-mir-6755, hsa-mir-6825, hsa-mir-7703, hsa-mir-6505, hsa-mir-1303, hsa-mir-29b-2, hsa-mir-6796, hsa-mir-21, hsa-mir-146b, hsa-mir-1302-2, hsa-mir-3913-1, hsa-mir-4638, hsa-mir-626, hsa-mir-651, hsa-mir-4755,
hsa-mir-422a, hsa-mir-219a-1, hsa-mir-153-1, hsa-mir-6842, hsa-mir-3124, hsa-mir-5004, hsa-mir-197, hsa-mir-339, hsa-mir-4726, hsa-mir-4728, hsa-mir-27b, hsa-mir-564, hsa-mir-5194, hsa-mir-1538, hsa-mir-1843, hsa-mir-4751, hsa-mir-3678, hsa-mir-1302-3, hsa-mir-12136, hsa-mir-1184-1, hsa-mir-8082, hsa-mir-8072, hsa-mir-6859-2, hsa-mir-3180-4, hsa-mir-5584,
hsa-mir-4690, hsa-mir-3928, hsa-mir-6784, hsa-mir-4678, hsa-mir-639, hsa-mir-425, hsa-mir-548f-3, hsa-mir-5692c-2, hsa-mir-3128, hsa-mir-6080, hsa-mir-190a, hsa-mir-4754, hsa-mir-4633, hsa-mir-6799, hsa-mir-10397, hsa-mir-4734, hsa-mir-4745, hsa-mir-8075, hsa-mir-4508, hsa-mir-12122, hsa-mir-6508, hsa-mir-4737, hsa-mir-191, hsa-mir-4795, hsa-mir-7-3,
hsa-mir-4667, hsa-mir-1302-10, hsa-mir-12130, hsa-mir-5093, hsa-mir-6073, hsa-mir-9-3, hsa-mir-4520-2, hsa-mir-7-1, hsa-mir-3960, hsa-mir-3163, hsa-mir-4709, hsa-mir-7976, hsa-mir-4665

Level 2: binding at a promoter supported by high-throughput data (312):
hsa-mir-4653, hsa-mir-4658, hsa-mir-627, hsa-mir-3158-1, hsa-mir-1306, hsa-mir-3940, hsa-mir-6852, hsa-mir-4782, hsa-mir-6781, hsa-mir-30d, hsa-mir-1914, hsa-mir-499a, hsa-mir-6752, hsa-mir-6776, hsa-mir-1287, hsa-mir-5090, hsa-mir-6786, hsa-mir-3160-1, hsa-mir-6084, hsa-mir-597, hsa-mir-5091, hsa-mir-548o-2, hsa-mir-6747, hsa-mir-15b, hsa-mir-609,
hsa-mir-593, hsa-mir-186, hsa-mir-6862-2, hsa-mir-3691, hsa-mir-6869, hsa-mir-589, hsa-mir-6884, hsa-mir-1178, hsa-mir-6751, hsa-mir-643, hsa-mir-5706, hsa-mir-3610, hsa-mir-4742, hsa-mir-6511b-2, hsa-mir-6750, hsa-mir-658, hsa-mir-1825, hsa-mir-933, hsa-mir-4691, hsa-mir-4777, hsa-mir-4517, hsa-mir-6735, hsa-mir-1288, hsa-mir-1233-2, hsa-mir-922,
hsa-mir-4706, hsa-mir-3150a, hsa-mir-641, hsa-mir-4458, hsa-mir-6512, hsa-mir-6749, hsa-mir-548l, hsa-mir-1180, hsa-mir-3939, hsa-mir-6514, hsa-mir-6506, hsa-mir-8077, hsa-mir-1292, hsa-mir-6890, hsa-mir-4424, hsa-mir-1908, hsa-mir-6820, hsa-mir-3607, hsa-mir-1255b-2, hsa-mir-940, hsa-mir-611, hsa-mir-3912, hsa-mir-4295, hsa-mir-1248, hsa-mir-7111,
hsa-mir-6780b, hsa-mir-3153, hsa-mir-4647, hsa-mir-939, hsa-mir-423, hsa-mir-1304, hsa-mir-6854, hsa-mir-4655, hsa-mir-4441, hsa-mir-6806, hsa-mir-1233-1, hsa-mir-5010, hsa-mir-4774, hsa-mir-3177, hsa-mir-548e, hsa-mir-3654, hsa-mir-6733, hsa-mir-4765, hsa-mir-3181, hsa-mir-361, hsa-mir-30c-1, hsa-mir-3944, hsa-mir-6805, hsa-mir-4326, hsa-mir-1307,
hsa-mir-3653, hsa-mir-4750, hsa-mir-3680-1, hsa-mir-6832, hsa-mir-3652, hsa-mir-5047, hsa-mir-623, hsa-mir-4727, hsa-mir-630, hsa-mir-4467, hsa-mir-555, hsa-mir-4786, hsa-mir-6826, hsa-mir-4434, hsa-mir-671, hsa-mir-3618, hsa-mir-6850, hsa-mir-636, hsa-mir-4440, hsa-mir-6766, hsa-mir-548u, hsa-mir-7109, hsa-mir-6739, hsa-mir-3677, hsa-mir-4644,
hsa-mir-647, hsa-mir-3140, hsa-mir-6723, hsa-mir-632, hsa-mir-4659a, hsa-mir-6853, hsa-mir-877, hsa-mir-4263, hsa-mir-3909, hsa-mir-624, hsa-mir-4444-1, hsa-mir-558, hsa-mir-6125, hsa-mir-588, hsa-mir-548a-3, hsa-mir-4663, hsa-mir-6797, hsa-mir-664a, hsa-mir-7113, hsa-mir-378j, hsa-mir-6855, hsa-mir-6816, hsa-mir-548ar, hsa-mir-6822, hsa-mir-6743,
hsa-mir-6727, hsa-mir-548at, hsa-mir-1343, hsa-mir-6859-1, hsa-mir-6070, hsa-mir-1273c, hsa-mir-3942, hsa-mir-6803, hsa-mir-3130-2, hsa-mir-5001, hsa-mir-4498, hsa-mir-1537, hsa-mir-6804, hsa-mir-6838, hsa-mir-2467, hsa-mir-1253, hsa-mir-3662, hsa-mir-454, hsa-mir-32, hsa-mir-590, hsa-mir-4512, hsa-mir-6759, hsa-mir-6868, hsa-mir-3179-4, hsa-mir-6769a,
hsa-mir-586, hsa-mir-553, hsa-mir-4721, hsa-mir-1539, hsa-mir-659, hsa-mir-4448, hsa-mir-6801, hsa-mir-6133, hsa-mir-544b, hsa-mir-6857, hsa-mir-4707, hsa-mir-3179-1, hsa-mir-4738, hsa-mir-3199-2, hsa-mir-4771-2, hsa-mir-762, hsa-mir-548aw, hsa-mir-320a, hsa-mir-6866, hsa-mir-1226, hsa-mir-4515, hsa-mir-93, hsa-mir-30b, hsa-mir-106b, hsa-mir-1285-1,
hsa-mir-2277, hsa-mir-4449, hsa-mir-1909, hsa-mir-591, hsa-mir-4779, hsa-mir-6848, hsa-mir-6873, hsa-mir-4453, hsa-mir-6856, hsa-mir-943, hsa-mir-6800, hsa-mir-4657, hsa-mir-3655, hsa-mir-6515, hsa-mir-2909, hsa-mir-1278, hsa-mir-6874, hsa-mir-4685, hsa-mir-6837, hsa-mir-7110, hsa-mir-4642, hsa-mir-3157, hsa-mir-4438, hsa-mir-6501, hsa-mir-3064,
hsa-mir-6783, hsa-mir-16-2, hsa-mir-4646, hsa-mir-6758, hsa-mir-6790, hsa-mir-6878, hsa-mir-6859-3, hsa-mir-324, hsa-mir-3165, hsa-mir-148b, hsa-mir-6851, hsa-mir-5582, hsa-mir-937, hsa-mir-6834, hsa-mir-3136, hsa-mir-1254-1, hsa-mir-4720, hsa-mir-7974, hsa-mir-103a-1, hsa-mir-761, hsa-mir-6893, hsa-mir-7161, hsa-mir-1322, hsa-mir-4315-2, hsa-mir-6877,
hsa-mir-6824, hsa-mir-6862-1, hsa-mir-4258, hsa-mir-5094, hsa-mir-30e, hsa-mir-548d-1, hsa-mir-6812, hsa-mir-1289-1, hsa-mir-6844, hsa-mir-5006, hsa-mir-3146, hsa-mir-4315-1, hsa-mir-3614, hsa-mir-4766, hsa-mir-3115, hsa-mir-6802, hsa-mir-2278, hsa-mir-4664, hsa-mir-6864, hsa-mir-3656, hsa-mir-1181, hsa-mir-6748, hsa-mir-6849, hsa-mir-4534, hsa-mir-6741,
hsa-mir-562, hsa-mir-484, hsa-mir-25, hsa-mir-320b-2, hsa-mir-4523, hsa-mir-6840, hsa-mir-4730, hsa-mir-3192, hsa-mir-6516, hsa-mir-7851, hsa-mir-6768, hsa-mir-1227, hsa-mir-4723, hsa-mir-301a, hsa-mir-6861, hsa-mir-6789, hsa-mir-3651, hsa-mir-6798, hsa-mir-625, hsa-mir-6865, hsa-mir-4749, hsa-mir-5697, hsa-mir-3121, hsa-mir-5009, hsa-mir-4485,
hsa-mir-8055, hsa-mir-580, hsa-mir-1236, hsa-mir-3122, hsa-mir-6817, hsa-mir-6847, hsa-mir-3611, hsa-mir-4781, hsa-mir-6885, hsa-mir-5089, hsa-mir-140, hsa-mir-103a-2
